# silicosis

Organism: Xenopus tropicalis
Source: Alliance of Genome Resources disease annotations
Evidence codes: IEA electronic annotation

A pneumoconiosis that is an inflammation and scarring of the upper lobes of the lungs causing nodular lesions resulting from inhalation of silica, quartz or slate particles.

Associated genes (27):
- arg1 (arginase 1): marker via orthology, IEA based on Arg1 (Rno)
- arpc2 (actin related protein 2/3 complex subunit 2): marker via orthology, IEA based on Arpc2 (Rno)
- c3 (complement C3): implicated via orthology, IEA based on C3 (Hsa)
- cd36 (CD36 molecule (CD36 blood group)): implicated via orthology, IEA based on Cd36 (Rno)
- cd36l (CD36 molecule (thrombospondin receptor)-like): implicated via orthology, IEA based on Cd36 (Rno)
- ctla4 (cytotoxic T-lymphocyte associated protein 4): marker via orthology, IEA based on CTLA4 (Hsa)
- egr1 (early growth response 1): marker via orthology, IEA based on Egr1 (Rno)
- eln1 (tropoelastin 1): marker via orthology, IEA based on Eln (Rno)
- hmox1 (heme oxygenase 1): marker via orthology, IEA based on HMOX1 (Hsa)
- hnrnpa3 (heterogeneous nuclear ribonucleoprotein A3): marker via orthology, IEA based on Hnrnpa3 (Rno)
- ift88 (intraflagellar transport 88): marker via orthology, IEA based on Ift88 (Rno)
- kif3a (kinesin family member 3A): marker via orthology, IEA based on KIF3A (Hsa), Kif3a (Rno)
- LOC100491968 (complement C3): implicated via orthology, IEA based on C3 (Hsa)
- LOC100492134 (complement C3): implicated via orthology, IEA based on C3 (Hsa)
- LOC100492966 (A.superbus venom factor 1): implicated via orthology, IEA based on C3 (Hsa)
- LOC100497762 (complement C3): implicated via orthology, IEA based on C3 (Hsa)
- LOC100497914 (complement C3): implicated via orthology, IEA based on C3 (Hsa)
- LOC101734099 (complement C3): implicated via orthology, IEA based on C3 (Hsa)
- LOC108646250 (complement C3): implicated via orthology, IEA based on C3 (Hsa)
- marco (macrophage receptor with collagenous structure): implicated via orthology, IEA based on Marco (Rno)
- mhc2-dab (major histocompatibility complex, class II, DA beta): implicated via orthology, IEA based on HLA-DQB1 (Hsa)
- mmp13l (matrix metallopeptidase 13 (collagenase 3) like): marker via orthology, IEA based on Mmp13 (Rno)
- prkcb (protein kinase C beta): implicated via orthology, IEA based on Prkcb (Rno)
- rtel1 (regulator of telomere elongation helicase 1): marker via orthology, IEA based on Rtel1 (Rno)
- tert (telomerase reverse transcriptase): marker via orthology, IEA based on Tert (Rno)
- tnf (tumor necrosis factor): implicated via orthology, IEA based on TNF (Hsa) | marker via orthology, IEA based on Tnf (Rno)
- XB5763442 (provisional ortholog of chitinase acidic): marker via orthology, IEA based on Chia (Rno)

Identifier: DOID:10325
Synonyms: pneumoconiosis due to silicates; silica pneumoconiosis; silicoses; silicotic fibrosis of lung
Parent terms: is a pneumoconiosis
